microRNA set: response to ethanol (GO:0045471)
Species: Rattus norvegicus
Database: miEAA, GO Annotations indirect mature

microRNAs (56):
- rno-miR-200a-3p
- rno-miR-30b-5p
- rno-miR-290
- rno-let-7d-5p
- rno-miR-26a-5p
- rno-miR-378a-3p
- rno-miR-141-3p
- rno-miR-181c-5p
- rno-miR-30a-5p
- rno-miR-221-5p
- rno-miR-140-5p
- rno-miR-322-5p
- rno-miR-351-5p
- rno-miR-203a-3p
- rno-miR-133a-5p
- rno-miR-21-3p
- rno-miR-98-5p
- rno-miR-19b-3p
- rno-miR-216a-5p
- rno-miR-18a-5p
- rno-miR-212-3p
- rno-miR-320-3p
- rno-miR-17-5p
- rno-miR-338-3p
- rno-miR-210-3p
- rno-miR-21-5p
- rno-miR-107-3p
- rno-let-7a-5p
- rno-miR-96-5p
- rno-miR-146a-5p
- rno-miR-181a-5p
- rno-miR-27a-3p
- rno-miR-30c-5p
- rno-miR-138-5p
- rno-miR-34a-5p
- rno-miR-93-5p
- rno-miR-132-3p
- rno-miR-124-3p
- rno-miR-190a-5p
- rno-miR-133b-3p
- rno-miR-182
- rno-miR-199a-5p
- rno-miR-144-3p
- rno-miR-206-3p
- rno-miR-9a-5p
- rno-miR-15b-5p
- rno-miR-16-5p
- rno-miR-125a-5p
- rno-miR-29a-3p
- rno-miR-1-3p
- rno-miR-26b-5p
- rno-miR-27b-3p
- rno-miR-139-5p
- rno-miR-664-3p
- rno-miR-133a-3p
- rno-miR-103-3p
